# Foxo3 (forkhead box O3)

Organism: Mus musculus
Source: TransmiR v3, literature

Activated microRNAs (1):
- mmu-mir-34b: bronchial epithelial cells, ChIP; PMID 33941868

Repressed microRNAs (1):
- mmu-mir-874: PMID 23828572
